# LiuR iModulon

Organism: Pseudomonas putida KT2440
Source: iModulonDB, dataset precise321
Method: independent component analysis of an RNA expression compendium
Expression variance explained: 0.81%

Member genes:
- dctP (PP_1169): TRAP dicarboxylate transporter, DctP subunit [Carbohydrate transport and metabolism]
- rbsB (PP_2454): ribose ABC transporter, periplasmic ribose-binding subunit [Carbohydrate transport and metabolism]
- rbsA-I (PP_2455): ribose ABC transporter - ATP-binding subunit [Carbohydrate transport and metabolism]
- PP_3553: AMP-binding domain protein [Lipid transport and metabolism]
- PP_3726: Enoyl-CoA hydratase/isomerase family protein [Lipid transport and metabolism]
- PP_4063: putative Long-chain-fatty-acid-CoA ligase [Lipid transport and metabolism]
- ivd (PP_4064): isovaleryl-CoA dehydrogenase [Energy production and conversion]
- mccB (PP_4065): methylcrotonyl-CoA carboxylase biotin-containing subunit beta [Lipid transport and metabolism]
- liuC (PP_4066): methylglutaconyl-CoA hydratase [Lipid transport and metabolism]
- bkdAA (PP_4401): branched-chain alpha-keto acid dehydrogenase complex, alpha subunit [Energy production and conversion]
- bkdAB (PP_4402): branched-chain alpha-keto acid dehydrogenase complex, beta subunit [Energy production and conversion]
- hupA (PP_5313): DNA-binding protein HU-alpha [Replication, recombination and repair]

Regulator: LiuR
Function: Ribose and lipid catabolism
Category: Carbon
Overlap with the known regulon: precision 33%, recall 57%
